# PD119638

Organism: Homo sapiens
Source: Probes & Drugs

Targets (17):
- BLM (BLM RecQ like helicase): biochemical pActivity 4.85
- CSNK1A1 (casein kinase 1 alpha 1): biochemical pActivity 5.4
- CSNK1D (casein kinase 1 delta): biochemical pActivity 6.18
- CSNK1G1 (casein kinase 1 gamma 1): biochemical pActivity 4.58
- DNAB: biochemical pActivity 4.1
- FBXO3 (F-box protein 3): biochemical pActivity 4.8
- FFP: biochemical pActivity 4.65
- GLD-1: biochemical pActivity 5.52
- HPGD (15-hydroxyprostaglandin dehydrogenase): biochemical pActivity 4.9
- KMT2A (lysine methyltransferase 2A): biochemical pActivity 5.45
- MCL1 (MCL1 apoptosis regulator, BCL2 family member): biochemical pActivity 5.36
- MEN1 (menin 1): biochemical pActivity 5.45
- PLEC (plectin): biochemical pActivity 5.53
- POLB (DNA polymerase beta): biochemical pActivity 5.55
- RAD51 (RAD51 recombinase): biochemical pActivity 4.41
- TDP1 (tyrosyl-DNA phosphodiesterase 1): biochemical pActivity 4.0
- TIMM23 (translocase of inner mitochondrial membrane 23): biochemical pActivity 4.95
